Organism: Mus musculus
Source: Gene Ontology annotations
Aspect: biological process
Evidence codes: IBA biological aspect of ancestor; IDA direct assay; IEA electronic annotation; IGI genetic interaction; IMP mutant phenotype; ISO sequence orthology; ISS sequence or structural similarity

Genes annotated directly (46):
- Ambra1: involved in, IDA PMID:24980959; ISO; IEA
- Atf6 (activating transcription factor 6): acts upstream of or within, ISO (has input Becn1) PMID:28747345
- Atg101: involved in, IDA PMID:19225151
- Atg13: involved in, IDA PMID:19225151; IEA; ISO
- Atg16l1: involved in, IDA (occurs in microglial cell) PMID:30208760
- Becn1: involved in, ISS; ISO; IEA
- Depdc5 (DEP domain containing 5): involved in, IBA
- Dhrsx (dehydrogenase/reductase X linked): involved in, ISS; IBA; ISO
- Endog (endonuclease G): involved in, IMP PMID:33473107; IEA; ISO
- Foxo3 (forkhead box O3): involved in, IDA PMID:18054315; IDA PMID:18054316
- Gsk3a (glycogen synthase kinase 3 alpha): involved in, IDA PMID:22539723; IBA; IEA
- Gsk3b (glycogen synthase kinase 3 beta): involved in, IDA PMID:22539723; IGI with RNAcentral:URS0000554A4F_10090 (occurs in cardiac muscle cell) PMID:26160071; IBA; IEA
- Hmgb1 (high mobility group box 1): involved in, IMP PMID:20819940; IEA; ISO
- Ifnb1 (interferon beta 1, fibroblast): involved in, IMP PMID:26451483
- Igtp (interferon gamma induced GTPase): acts upstream of or within, ISO | involved in, ISO
- Irgm1 (immunity-related GTPase family M member 1): acts upstream of or within, ISO | involved in, IMP (occurs in macrophage; part of defense response to bacterium) PMID:16888103; IDA PMID:19620982; IDA PMID:22874556; IDA PMID:24751652; 1 more
- Irgm2 (immunity-related GTPase family M member 2): acts upstream of or within, ISO | involved in, ISO
- Kat5 (K(lysine) acetyltransferase 5): involved in, IDA PMID:22539723; IEA; ISO
- Lrrk2 (leucine-rich repeat kinase 2): involved in, IMP PMID:20457918; IBA; IEA; ISO
- Nod1 (nucleotide-binding oligomerization domain containing 1): involved in, IDA PMID:19898471
- Nod2 (nucleotide-binding oligomerization domain containing 2): involved in, IDA PMID:19898471; IDA PMID:19966812
- Nprl3 (nitrogen permease regulator-like 3): involved in, IBA
- Optn (optineurin): involved in, IEA
- Ormdl3 (ORM1-like 3 (S. cerevisiae)): acts upstream of or within, IMP (occurs in spleen; has input Becn1) PMID:28747345; ISO (has input Becn1) PMID:28747345; ISO (has input Atf6) PMID:28747345
- Pim2 (Pim2, proto-oncogene, serine/threonine kinase): involved in, IMP PMID:17476689
- Plekhf1 (pleckstrin homology and FYVE domain containing 1): involved in, IBA; IEA; ISO
- Pnpla5 (patatin-like phospholipase domain containing 5): involved in, ISS
- Prkaa1 (protein kinase, AMP-activated, alpha 1 catalytic subunit): involved in, IMP PMID:21258367; IBA; IEA; ISO
- Prkaa2 (protein kinase, AMP-activated, alpha 2 catalytic subunit): involved in, IMP PMID:21258367; IBA
- Rab37 (RAB37, member RAS oncogene family): involved in, IDA PMID:38536817; ISS; ISO
- Rb1cc1 (RB1-inducible coiled-coil 1): involved in, IDA PMID:19225151
- Rnf152 (ring finger protein 152): involved in, IMP PMID:25936802; IEA; ISS; IBA; 1 more
- Rpgr (retinitis pigmentosa GTPase regulator): involved in, IMP PMID:38536817
- Sh3glb1 (SH3-domain GRB2-like B1 (endophilin)): involved in, IMP PMID:17891140; IEA; ISO
- Slc35d3 (solute carrier family 35, member D3): involved in, IMP PMID:27171858
- Svip (small VCP/p97-interacting protein): involved in, IBA; ISO
- Tbk1 (TANK-binding kinase 1): acts upstream of or within, ISO | involved in, IEA; ISO
- Ticam1 (TIR domain containing adaptor molecule 1): involved in, IMP (occurs in macrophage; part of cellular response to lipopolysaccharide) PMID:17658277
- Trim21 (tripartite motif-containing 21): involved in, ISS; IBA; ISO
- Trim23 (tripartite motif-containing 23): acts upstream of or within, ISO | involved in, IEA; ISO
- Tsc2 (TSC complex subunit 2): involved in, IMP (part of cellular response to nitrosative stress) PMID:23878245
- Ubr4 (ubiquitin protein ligase E3 component n-recognin 4): involved in, IMP PMID:23431188
- Ufl1 (UFM1 specific ligase 1): involved in, IMP PMID:25952549
- Ulk1 (unc-51 like kinase 1): acts upstream of or within, ISO | involved in, IDA PMID:19225151; IMP PMID:22539723; ISS; ISO
- Usp20 (ubiquitin specific peptidase 20): acts upstream of or within, ISO | involved in, IEA; ISO
- Zc3h12a (zinc finger CCCH type containing 12A): involved in, IMP PMID:22739135; IEA; ISO

Genes annotated directly: involved in, ISS; IBA; IEA; ISO (4):
- Tfeb (transcription factor EB)
- Tmem59 (transmembrane protein 59)
- Trim32 (tripartite motif-containing 32)
- Trim65 (tripartite motif-containing 65)

Genes annotated directly: involved in, ISS; ISO (4):
Ifng, Mefv, Mid2, Xbp1

Genes annotated directly: involved in, IEA; ISO (13):
Cdk16, Dapk1, Stk11, Rock1, Sqstm1, Atg2a, Mtdh, Tpcn1, Plk2, Dcn, Prkd1, Setd2, Ccny

Genes annotated directly: involved in, ISO (6):
Pik3c2a, Hpse, Ager, Atg7, Deptor, Smo

Genes annotated directly: involved in, ISO; IEA (5):
- Atg5
- Elavl1 (ELAV like RNA binding protein 1)
- Map2k1 (mitogen-activated protein kinase kinase 1)
- Map3k7 (mitogen-activated protein kinase kinase kinase 7)
- Tlr9 (toll-like receptor 9)

Genes annotated directly: acts upstream of or within, ISO (11):
Btrc, Csnk1a1, Cul1, Mapk3, Mtor, Rbx1, Rps6kb1, Stk38l, Syk, Trim27, Usp7

Genes annotated directly: involved in, ISS; IEA; ISO (6):
- Sh3bp4 (SH3-domain binding protein 4)
- Irgq (immunity-related GTPase family, Q)
- Foxo1 (forkhead box O1)
- Flcn (folliculin)
- Trim8 (tripartite motif-containing 8)
- Trp53inp1 (transformation related protein 53 inducible nuclear protein 1)

Complexes and other annotated entities (1):
- ULK1-ATG13-RB1CC1-ATG101 autophagy initiation complex: involved in, IDA PMID:19225151

Further genes annotated to more specific terms (88):
Sting1, Smcr8, Cers1, Hspb8, Eif2ak1, Sesn1, Dele1, Rab3gap1, Slc25a4, Tsc1, Supt5, Zdhhc19, Fyco1, Trim13, Vdac1, Tomm7, Larp1, Pip4k2b, Lrsam1, Usp33, Kdr, Pip4k2c, Snx30, Tlr2, Csnk2a1,
Ddit3, Plk3, Pink1, Bnip3l, Sesn2, Camkk2, Calcoco2, Rab12, Prkn, Hmox1, Htt, Il4, Cdk5rap3, Hif1a, Pip4k2a, Sirt1, Elapor1, Chek2, Rnf31, Gba1, Huwe1, Bnip3, Snx4, Snx7, Gnai3,
Bid, Rab3gap2, C9orf72, Clec16a, Ube2a, Oma1, Hdac6, Vps13d, Stub1, Scoc, Bcl2l11, Wdr24, Wipi1, Epm2a, Slc25a5, Snx18, Moap1, Mul1, Ripk2, Ikbkg, Sptlc1, Sptlc2, Fbxo7, Sesn3, Ralb,
Adrb2, Hk2, Wdr45, Bag3, Wac, Pafah1b2, Atp5if1, Ddrgk1, Atm, Cdc37, Gpsm1, Rufy4, Tom1

GO term: positive regulation of autophagy
Any process that activates, maintains or increases the rate of autophagy. Autophagy is the process in which cells digest parts of their own cytoplasm.
Identifier: GO:0010508
Parent terms: is a positive regulation of catabolic process; is a regulation of autophagy
Regulates: positively regulates autophagy
Child terms with annotated genes: positive regulation of macroautophagy (104); positive regulation of autophagy in response to ER overload (3); positive regulation of autophagy of mitochondrion (30); positive regulation of chaperone-mediated autophagy (1)
